Set: AGE AT FIRST BIRTH
Species: Homo sapiens
Database: Enrichr library GWAS Catalog 2025
Set type: genes mapped to variants associated with a trait
Resource: https://www.ebi.ac.uk/gwas

Genes (83):
LARGE1, HLA-DQA2, PCDH9, HSD17B12, VWC2, MST1R, ST3GAL3, IP6K2, SOX11, ARL14EP, DIAPH1, PPP1R16A, GPC6, TRIB2, MAD1L1, GPT, SEMA3F, MRPS30, EXD3, RNF123, OR13H1, SCN2A, TCF4, ADARB1, TEFM,
TGM4, CADM2, CALN1, GATAD2B, CABP7, MKRN1, SDK1, HTT, HCN1, ESR1, SMARCC1, PDE4B, ZFTRAF1, PTGDR, AFF3, IER2, TNKS, IKZF4, LGSN, CRTC2, NUFIP2, RBM6, KCNH3, SORCS3, TRAF3,
SGCD, HIVEP2, RBM5, ID4, KIF18A, NUP54, TEX14, PRRC2A, CAMKV, NUDT10, RARB, BNC2, FOXP2, HNF1A, MAML3, HS6ST2, SLF2, NOL4L, FNIP2, SLC39A1, GIPC2, ISX, HYAL3, VAX1, DOCK3,
MON1A, SYT14, JADE2, SIPA1L1, DENND4B, CREB3L4, FREM1, RECQL4
